Organism: Rattus norvegicus
Source: Rat Genome Database Pathway Ontology annotations
Evidence codes: IEA electronic annotation

Genes annotated directly: IEA from KEGG (122):
Rack1 Dok1 Mavs Irf9 Tlr2 Gsk3b Hspa1b Tnfsf10 Hspa2 Hspa1l Bbc3 Akt1 Ifna4l1 Faslg Jak3 Irak4 Csnk2b Ifih1 Fas Ccnd3 Akt3 Ccne1 Csnk2a2 Il6 Traf6
Eif3h Il2ra Cdk2 Nfkbia Jak2 Tnfrsf10b Msn Prkcq Il12a Ifna1 Cd46 Nfkbib Jak1 Eif2ak4 Mx2 Cd3d Stat5a Eif2s1 Il12b Oas1b Il2 Ccne2 Pik3r5 Tbk1 Pik3r2
Oas2 Ifna5 Stat2 Ifna2 Chuk Tlr9 Stat5b Nfkb1 Ifnar1 Rchy1 Rela Irak1 Ifna4 Myd88 Irf7 Cd3g Rab9a Map3k7 Pik3cb Akt2 Tp73 Oas3 Cdkn1b Il1a Rab9b
Stat3 Fcgr2b Clec4m Cblb Ifng Stat1 Csnk2a1 Cd209l1 Rig1 Cd28 Irf3 Cdk4 Pik3ca Pik3r3 Il2rb Tlr7 Pik3cd Ifngr1 Cd209c Il4 Hspa8 Fyn Il13 Adar Ifngr2
Ccnd2 Ikbke Sh2d1a Il2rg Cd209cl2 Ifnb1 Ccnd1 Cd209e Slamf1 Eif2ak1 Cdk6 Cd3e Tlr4 Oas1a Tacr1 Il1b Eif2ak3 Pik3r1 Cd209a Tp53 Hspa1a Eif2ak2

Pathway: measles pathway
The measles virus (MV) of the genus Morbillivirus is the causative agent of the condition that bears its name. The condition causes immunosuppression and several MV proteins are thought to interfere with the normal host immune responses.
Identifier: PW:0001058
Synonyms: measles infection pathway; morbilli pathway; Rubeola pathway
Parent terms: is a infectious disease pathway
